# positive regulation of mitochondrial translation

Organism: Saccharomyces cerevisiae S288C
Source: Gene Ontology annotations
Aspect: biological process
Evidence codes: IBA biological aspect of ancestor; IEA electronic annotation; IGI genetic interaction; IMP mutant phenotype; IPI physical interaction

Any process that activates or increases the frequency, rate or extent of the chemical reactions and pathways resulting in the formation of proteins by the translation of mRNA in a mitochondrion.

Genes annotated directly (14):
- ATP22 (Atp22p): involved in, IGI with ATP6 (has input ATP6) PMID:17110482; IMP (has input ATP6) PMID:17110482
- CBP3 (Cbp3p): involved in, IMP PMID:21670217
- CBP6 (Cbp6p): involved in, IMP PMID:21670217
- CBS1 (Cbs1p): involved in, IMP PMID:3033440
- CBS2 (Cbs2p): involved in, IMP (has input COB) PMID:3329045
- DPC29 (post-initiation translation factor DPC29): involved in, IBA
- MBA1 (Mba1p): involved in, IGI with MDM38 PMID:20427570
- MDM38 (ribosome-binding protein MDM38): involved in, IGI with MBA1 PMID:20427570
- MRX10 (Mrx10p): involved in, IBA
- MSS51 (Mss51p): involved in, IGI with SHY1 PMID:15306853; IMP PMID:15306853; IPI with COX14 PMID:15306853; IPI with COX1 PMID:15306853; 1 more
- PET111 (Pet111p): involved in, IMP PMID:3034718
- PET122 (Pet122p): involved in, IMP PMID:2833749; IEA
- PET494 (Pet494p): involved in, IMP PMID:2833749
- PET54 (Pet54p): involved in, IMP PMID:2548921

Further genes annotated to more specific terms (1):
- PET309 (Pet309p)

Identifier: GO:0070131
Synonyms: positive regulation of mitochondrial protein anabolism; positive regulation of mitochondrial protein biosynthesis; positive regulation of mitochondrial protein formation; positive regulation of mitochondrial protein synthesis
Parent terms: is a positive regulation of translation; is a regulation of mitochondrial translation
Regulates: positively regulates mitochondrial translation
Child terms with annotated genes: positive regulation of mitochondrial translational initiation (1)
